Compound: entrectinib
Species: Homo sapiens
Database: DrugCentral

Targets (17):
- INSR (insulin receptor): pIC50 6.68; kinase
- AURKB (aurora kinase B): pIC50 6.47; kinase
- RET (ret proto-oncogene): pIC50 6.41; kinase
- NTRK2 (neurotrophic receptor tyrosine kinase 2): inhibitor; mechanism of action; pIC50 8.52; kinase
- AURKA (aurora kinase A): pIC50 6.67; kinase
- IGF1R (insulin like growth factor 1 receptor): pIC50 6.91; kinase
- ROS1 (ROS proto-oncogene 1, receptor tyrosine kinase): inhibitor; mechanism of action; pIC50 8.15; kinase
- JAK2 (Janus kinase 2): inhibitor; pIC50 7.4; kinase
- NTRK1 (neurotrophic receptor tyrosine kinase 1): inhibitor; mechanism of action; pIC50 9; kinase
- PTK2 (protein tyrosine kinase 2): pIC50 6.85; kinase
- JAK1 (Janus kinase 1): pIC50 6.95; kinase
- NTRK3 (neurotrophic receptor tyrosine kinase 3): inhibitor; mechanism of action; pIC50 8.3; kinase
- TNK2 (tyrosine kinase non receptor 2): inhibitor; pIC50 7.15; kinase
- FLT3 (fms related receptor tyrosine kinase 3): pIC50 6.79; kinase
- PTK6 (protein tyrosine kinase 6): pIC50 6.71; kinase
- JAK3 (Janus kinase 3): pIC50 6.46; kinase
- ALK (ALK receptor tyrosine kinase): inhibitor; mechanism of action; pIC50 7.92; kinase
